Organism: Homo sapiens
Source: miEAA, GO Annotations indirect mature

microRNAs (2):
hsa-miR-2681-5p, hsa-miR-3140-3p

microRNA set: G protein-coupled receptor catabolic process (GO:1990172)
